# ZNF140 (zinc finger protein 140)

Organism: Homo sapiens
Source: ChEA3 tissue library, cervix
Content: genes co-expressed with the factor in samples of this tissue

Co-expressed genes (300):
TMEM128, RP11-27I1.4, STARD13, ANKRD6, RP11-407P15.1, CATSPERZ, RP1, XYLT1, C6orf47, MOCS1, AC010642.2, HMCN2, ZNF718, ADCY4, ZFP90, RP11-141C7.5, RP11-611L7.2, ZNF773, RP11-697N18.3, SRA1, ZNF883, SMIM2, RP11-248C1.3, SCN3A, ZNF137P,
PABPC5, CH17-270A2.2, NEFL, DDIT4L, ERICH2, SPAAR, HOXA9, FLG, IQSEC3, SSPN, PIP4P2, RAI2, LDB2, MDP1, YTHDF3, TMEM26, RNASE4, RP11-815J4.6, FRG1HP, XX-FW81066F1.2, OR2C3, OR7E47P, KCTD11, OR10AB1P, PRKG1,
MGAT2, TMEM132B, RP11-89K11.1, SLC1A7, CLVS2, PODN, TRIL, ETNK2, GDF7, RP11-402P6.9, ABCB4, CRADD, SLC16A12, ROCK1P1, ASXL3, NLRP3P1, GOLGA8VP, CSNK1A1, ARHGEF25, NXF4, AC092573.2, DAAM2, PRSS3, KCNJ8, MTURN,
TREH, RHEX, RP11-204M4.2, TPTE2P1, SBSN, RP11-96L14.7, AC027612.6, FAM90A26, AMD1P1, LINC00431, IGSF22, LAMA2, CYP2U1, IQUB, ADIRF, RP11-903H12.5, RP11-453E17.3, ZFP92, MICE, IDS, SYT9, SEMA4G, CCDC181, FUT4, ZCCHC12,
STON1-GTF2A1L, LMOD1, RASGRF2, GLUD2, ACKR5, MBLAC1, FXYD6, HSD3BP5, OR1H1P, AC010091.1, ADGRL3, RP11-748H22.1, MALL, ARSL, CA3, RP11-848P1.9, THBS4, CLSTN2, RPL23AP49, FREM1, LGR5, PRICKLE2, PEG3, GPAA1P2, SPTLC1P1,
ZCCHC18, CD27, RXYLT1, TNNI3K, ERLEC1P1, RP11-645C24.4, GATM, WFIKKN2, BMS1P3, ZNF625, NBPF3, ATE1OSP, AC098826.5, TP53TG3D, ZNF717, SPON1, THSD7A, CSNK2A3, TUBBP5, DES, BMS1P7, RPSAP41, NT5C1B, RIMBP2, TEX26,
ACSM5, DPT, RP11-266K4.1, ADH1A, RP4-614O4.11, ENPP7P10, CROCC2, FGF14, CHL1, SEMA5A, RP11-195F19.5, DPYS, SNRPCP3, RP11-1223D19.2, PTCHD3P1, RASA4DP, CILP, RP6-24A23.6, KDM8, FAM90A1, RP11-301M17.1, EVX1, FIGNL2, AC112198.1, CC2D2B,
RP11-84A14.6, REP15, RP11-211N8.3, LARP6, OR2A20P, ZNF32, KCNC2, ZNF23, RP11-262H14.11, LINC02881, LAMP5, TMC3, RP11-6B6.3, SLC24A3, UGT2B7, SFTA2, ENDOU, AC244489.1, LCE3D, RP11-478C6.2, ERICH6, AC004381.8, DIRC3, P2RY1, FER1L6,
VMA12, TPBGL, ACSM1, SAA2, GS1-124K5.8, TEX21P, MTTP, HSD3BP4, TRIM26BP, RP11-505K9.4, UBE2Q2P16, NTF3, AC010547.9, ADAMTS19, FOXN3, TSPEAR, CYP4F25P, RP11-403I13.4, SMIM10L2A, CTTNBP2NL, RFLNA, WASHC2EP, CTD-2666L21.1, KRTAP5-11, STARD5,
GS1-259H13.13, TMEM191A, ENPP7P5, PLAC9, SCAMP1, ZNF256, SAA1, ADH1C, RP11-522B15.6, CDX1, DEFB109D, TMEM229A, OR5BA1P, GJB4, HSD3B1, RP11-182J1.14, DPPA2P4, GPAA1P1, ULK4P3, CRHBP, BAALC, H3-7, RBBP4P2, GUCY2C, FAM228A,
GXYLT1P4, CPO, TDH, TMED6, CH17-13I23.3, PGBD4P3, IVL, AC055876.1, HMGN2P15, WEE2, PIK3R6, RP11-73B2.6, RP11-574E24.3, NCOR1P1, CSPG4P5, ZNF729, SEC16B, RP11-77K12.5, OR7E101P, BBOF1, FAM90A24, HYDIN, GJA5, RP11-119J18.1, AKAP17BP,
BMS1P21, KRT2, RP11-475I24.9, RP11-454P7.3, RP11-369J21.13, RP11-113C12.4, OR2A1, AC007875.2, MRGPRF, HNRNPA1P62, MUCL3, RP11-100G15.10, LRCOL1, RP11-643G16.4, TSSK1B, RP5-937E21.8, CFAP47, AC092835.2, SYT14P1, ZNF705A, NBPF7P, PTP4A1P6, H3P4, RP11-844P9.2, TMEM260
